Compound: PD170536
Species: Homo sapiens
Database: Probes & Drugs

Targets (8):
- ELANE (elastase, neutrophil expressed): biochemical pActivity 4.0
- KLK14 (kallikrein related peptidase 14): cellular pActivity 4.5
- ST14 (ST14 transmembrane serine protease matriptase): biochemical pActivity 4.4
- KLK5 (kallikrein related peptidase 5): covalent; biochemical pActivity 7.9; cellular pActivity 7.9
- KLK8 (kallikrein related peptidase 8): cellular pActivity 4.9
- F2 (coagulation factor II, thrombin): cellular pActivity 4.8
- F10 (coagulation factor X): cellular pActivity 4.2
- KLKB1 (kallikrein B1): cellular pActivity 6.1
